# striated muscle adaptation

Organism: Homo sapiens
Source: Harmonizome dataset GO Biological Process Annotations 2015
Set type: biological process

Any process in which striated muscle adapts, with consequent modifications to structural and/or functional phenotypes, in response to a stimulus. Stimuli include contractile activity, loading conditions, substrate supply, and environmental factors. These adaptive events occur in both muscle fibers and associated structures (motoneurons and capillaries), and they involve alterations in regulatory mechanisms, contractile properties and metabolic capacities. (Gene Ontology, GO_0014888)

Genes (20):
CACNA1S, CAMTA2, CFLAR, GATA4, GATA6, GSN, HDAC4, HEY2, IL15, INPP5F, KDM4A, KLF15, MEF2C, MSTN, MYOC, MYOG, NPPA, RPS6KB1, TCAP, TRIM63

Link: http://amigo.geneontology.org/amigo/term/GO:0014888
